ZNF841 (zinc finger protein 841)
Homo sapiens, ChEA3 tissue library, upper GI

Content: genes co-expressed with the factor in samples of this tissue

Co-expressed genes (300):
PLCH1, FAM153A, CFAP144P1, POTEB3, RPS20P24, PPIAL4A, FCRL1, AP000275.65, AC012671.2, RP11-404O13.4, RP11-420H19.3, RP3-347M6.1, RP11-241F15.10, RP11-306I1.1, PRSS54, BTG3P1, CERT1, CRYBB3, FAM238B, ARHGAP30, CACNA2D3, FAM120B, ECPAS, SPMIP4, FGFR3,
RP3-455J7.3, C19orf25, AC010677.5, RPS10P20, RPS4XP23, CCDC200, TMED8, ZSCAN18, TNFRSF25, AC018463.5, C16orf86, TIGD6, ATP6AP1, NUP58, RYK, SLC25A16, RPL18AP3, PCDHGB9P, LRRC37A7P, PFN1P8, IVD, TECPR2, KIAA0319L, ZXDC, HERPUD2,
PTPRK, WSB1, MNX1, GLUD1P2, WNT5B, SNX9, ANKAR, EID2, SLC35E2B, RINT1, CHKB, FBXO42, MOG, TRPV4, FOXH1, POLR3G, ADM2, PRAMEF14, MYO5C, ANAPC4, TMCC1, MYO19, ABCC5, XBP1, FAM185BP,
FAM220A, MSL1, UNC5C, C11orf98, NAB1, HDAC10, RTCA, TARBP1, SEPTIN14P19, BDH1, TNNT3, POTEH, ARHGAP26, BCORL1, ZNF207, ASH1L, BORA, GOLGB1, WAC, SYNE2, ACTR6, N4BP3, FAR1, ZDHHC1, GMPR2,
AC016727.3, VPS8, TMEM89, SHCBP1L, FMO5, ELF2, ZNF320, ARHGEF38, VPS33A, ZCCHC2, LMBRD1, PGAP3, PDS5A, TAS2R46, HAUS7, NPC1, NUDT16, ZPLD1, TMEM39B, TCF24, MTDH, RP11-130L8.3, ZNF780B, PMS2, MCM3AP,
NCOA6, RPS6KA3, GAPT, MRS2, PKP2, PRPF19, AC097721.1, CD2AP, TNFRSF10A, CMAS, DHRS2, RP11-687F6.4, RP11-163E9.2, TWF1, WASF1P1, RP11-371A22.1, ABCC4, RAPGEF5, FCF1P5, FRS2, ILDR1, RPL7P14, GUSBP9, PCM1, RP5-1100E15.4,
CD46, NAGK, ESRP2, RPL23AP87, C10orf143, PRMT1P1, PPP1R1B, BTN2A3P, SYK, AC011380.8, CYP11A1, BMP8A, KLHL5, SIRPB1, ZNF274, RPS23P10, CYP2W1, DSCR8, AC012513.4, ZNF876P, AC018892.9, AC005477.1, ANKRD17, AL136097.1, ZNF440,
U51561.1, ARHGAP24, SULF2, PCDHGB3, AC024560.3, ENAM, SACK1A, NELFB, PHB1P13, AGKP1, SLC38A6, TAS2R19, ZBED6, RPE65, WDR37, LRRC37A9P, RBPMSLP, ACADVL, YTHDF2, RHBDF2, GALE, TMEM161A, LRIG1, ERLIN2, CTB-159G17.4,
MTND4P23, C1orf226, TSC22D2, STX10, PJVK, PLA2G4B, RBM47, SGSM2, RNF121, IBTK, LDHBP1, EML3, JKAMP, POLE4, ZNF354B, TRIM31, ANKRD13A, NARS1P2, MTND6P5, HNRNPUL2-BSCL2, RP11-674I16.1, RP11-214K3.5, CNKSR1, RP11-401E5.2, HLA-DOA,
RP11-16E23.4, TOP6BL, GOLGA8A, CTAGE3P, GJA1P1, RP11-618N24.1, GEMIN7, YRDCP2, SYCP1, SH3BGRL2, KRT20, RP11-572P18.1, TRABD, NAA80, RP11-9J18.1, PPP2R5A, CENPUP2, INTS11, SMG1P3, RP11-209M4.1, LONRF2, PLEKHM1, AP000769.1, GIMAP1-GIMAP5, NBEAL1,
SMG1P2, GORAB, CTNND1, OR7E105P, HMGB1P23, TAS2R15P, RP3-342P20.2, STXBP5, ZNF441, ADAMTSL5, MECOM, AC019070.1, TRIM33, WNK4, ELOA, RP11-56M3.1, SH3GLB2, CNOT12, ZNF638, ERBB2, TAS2R40, IGHV4-28, RP1-37M3.8, AC069063.2, OR13G1,
VSIG1, RP11-665E10.5, RP11-284B18.3, HMGB3P9, MKKS, RP3-467N11.2, PCDHA10, RP11-216N14.7, SLC35H1, ESPN, HMGN2P13, RP11-290H9.2, PALB2, IGKV1OR22-1, ZDHHC21, SAFB, FARP1, PFN3, ACADS, RP11-799D4.1, EIF4EP2, CLDN24, RP11-190A12.7, DLGAP2, FER1L6
